Organism: Saccharomyces cerevisiae S288C
Source: Alliance of Genome Resources disease annotations
Evidence codes: ISS sequence or structural similarity

Associated genes (1):
- ETR1 (enoyl-): implicated, ISS based on MECR (Hsa) PMID:37734847

Disease: Leber hereditary optic neuropathy with demyelinating disease of CNS
A Leber plus disease characterized by Leber hereditary optic neuropathy and demyelination in the central nervous system.
Identifier: DOID:0111756
Synonyms: optic atrophy with demyelinating disease of CNS
Parent terms: is a Leber plus disease; is a Hereditary Central Nervous System Demyelinating Diseases
